# Human Inh L1 LAMP5 PVRL2

Organism: Homo sapiens
Source: Enrichr library Allen Brain Atlas 10x scRNA 2021
Set type: marker genes of a cell type
Resource: https://portal.brain-map.org/

Up-regulated or higher (29):
- LOC101927768
- LOC105369172
- LOC101927613
- TMBIM4 (transmembrane BAX inhibitor motif containing 4)
- JAM2 (junctional adhesion molecule 2)
- SNCAIP (synuclein alpha interacting protein)
- FREM1 (FRAS1 related extracellular matrix 1)
- FAT1 (FAT atypical cadherin 1)
- SPATA6L (spermatogenesis associated 6 like)
- VRK1 (VRK serine/threonine kinase 1)
- POLA1 (DNA polymerase alpha 1, catalytic subunit)
- LOC105379067
- TRPC3 (transient receptor potential cation channel subfamily C member 3)
- FGF13 (fibroblast growth factor 13)
- SLC16A2 (solute carrier family 16 member 2)
- CCNH (cyclin H)
- OCA2 (OCA2 melanosomal transmembrane protein)
- UFSP2 (UFM1 specific peptidase 2)
- CTR9 (CTR9 component of Paf1/RNA polymerase II complex)
- CBLN4 (cerebellin 4 precursor)
- CDC5L (cell division cycle 5 like)
- SLC1A1 (solute carrier family 1 member 1)
- PDSS1 (decaprenyl diphosphate synthase subunit 1)
- DENND2B (DENN domain containing 2B)
- GABBR2 (gamma-aminobutyric acid type B receptor subunit 2)
- COLQ (collagen like tail subunit of asymmetric acetylcholinesterase)
- HOMER2 (homer scaffold protein 2)
- IL6ST (interleukin 6 cytokine family signal transducer)
- DNAJC12 (DnaJ heat shock protein family (Hsp40) member C12)

Down-regulated or lower (54):
ACTB ARFGEF3 ARHGAP20 ATP2C1 BASP1 BRINP1 BTF3 CACNA2D3 CAMK2N1 CDH18 CNKSR2 COX7A2L DAPK1 DENND1B DLC1 DLG1 EVI5 FAM153CP HS6ST3 ICA1L IGF1R KCNMA1 KHDRBS2 KLHL29 LOC105379251
LRCH1 LRP1 LRRTM4 MARCHF1 MEF2A MIAT MMP16 MYO6 NIN OPCML PACRG PARP8 PDE4B PRICKLE1 PTPRE QTMAN RAP1GAP2 RNF180 RPL29 RPL5 SCAP SEPTIN11 TENM2 TLN2 TMEM178A
TNIK TRIM9 TTLL11 VSNL1
